Compound: M-Aminophenylboronic Acid
Species: Homo sapiens
Database: Probes & Drugs

Targets (6):
- ALDH1A1 (aldehyde dehydrogenase 1 family member A1): biochemical pActivity 4.35
- AMPC: inhibitor; covalent; biochemical pActivity 5.14
- BLAZ: inhibitor
- ENPP2 (ectonucleotide pyrophosphatase/phosphodiesterase 2): biochemical pActivity 4.9
- KDM4E (lysine demethylase 4E): biochemical pActivity 4.6
- SUBC: biochemical pActivity 4.12
